GO term: ferredoxin-NADP+ reductase activity
Species: Nakaseomyces glabratus CBS 138
Database: Gene Ontology annotations
Description: Catalysis of the reaction: 2 reduced [2Fe-2S]-[ferredoxin] + NADP+ + H+ = 2 oxidized [2Fe-2S]-[ferredoxin] + NADPH.
Identifier: GO:0004324
Synonyms: ferredoxin-NADP reductase activity
Parent terms: is a ferredoxin-[NAD(P)H] reductase activity
Aspect: molecular function
Evidence codes: IEA electronic annotation

Genes annotated directly (1):
- CAGL0A03014g: enables, IEA
